Organism: Mus musculus
Source: MSigDB 2026.2.Mm, Reactome pathways

Members (99):
- Adrm1 (adhesion regulating molecule 1 26S proteasome ubiquitin receptor)
- Psmd8 (proteasome (prosome, macropain) 26S subunit, non-ATPase, 8)
- Rpl39l (ribosomal protein L39-like)
- Rpl31 (ribosomal protein L31)
- Eloc (elongin C)
- Rpl23a (ribosomal protein L23A)
- Psmd14 (proteasome (prosome, macropain) 26S subunit, non-ATPase, 14)
- Psmb1 (proteasome (prosome, macropain) subunit, beta type 1)
- Rpl10 (ribosomal protein L10)
- Gm6525 (predicted pseudogene 6525)
- Rplp2 (ribosomal protein lateral stalk subunit P2)
- Rpl11 (ribosomal protein L11)
- Rpl14 (ribosomal protein L14)
- Psmd3 (proteasome (prosome, macropain) 26S subunit, non-ATPase, 3)
- Ubc (ubiquitin C)
- Rpl28 (ribosomal protein L28)
- Rpl3l (ribosomal protein L3-like)
- Nemf (nuclear export mediator factor)
- Rpl32 (ribosomal protein L32)
- Rplp1 (ribosomal protein lateral stalk subunit P1)
- Psma4 (proteasome subunit alpha 4)
- Rpl23 (ribosomal protein L23)
- Psmc1 (protease (prosome, macropain) 26S subunit, ATPase 1)
- Rpl36al (ribosomal protein L36A-like)
- Ube2d2a (ubiquitin-conjugating enzyme E2D 2A)
- Rpl18a (ribosomal protein L18A)
- Uba52 (ubiquitin A-52 residue ribosomal protein fusion product 1)
- Rpl21 (ribosomal protein L21)
- Psmc6 (proteasome (prosome, macropain) 26S subunit, ATPase, 6)
- Rpl38 (ribosomal protein L38)
- Rpl4 (ribosomal protein L4)
- Psmb5 (proteasome (prosome, macropain) subunit, beta type 5)
- Rpl30 (ribosomal protein L30)
- Rpl22 (ribosomal protein L22)
- Rpl36-ps4 (ribosomal protein L36, pseudogene 4)
- Rpl6 (ribosomal protein L6)
- Rplp0 (ribosomal protein lateral stalk subunit P0)
- Psma6 (proteasome subunit alpha 6)
- Psmc3 (proteasome (prosome, macropain) 26S subunit, ATPase 3)
- Rpl10-ps3 (ribosomal protein L10, pseudogene 3)
- Rpl8 (ribosomal protein L8)
- Rpl13a (ribosomal protein L13A)
- Psma1 (proteasome subunit alpha 1)
- Rpl36a-ps1 (ribosomal protein L36A, pseudogene 1)
- Rpl35rt (ribosomal protein L35, retrotransposed)
- Psmc5 (protease (prosome, macropain) 26S subunit, ATPase 5)
- Rpl19 (ribosomal protein L19)
- Rpl37a (ribosomal protein L37a)
- Cul2 (cullin 2)
- Rpl3 (ribosomal protein L3)
- Rpl24 (ribosomal protein L24)
- Rchy1 (ring finger and CHY zinc finger domain containing 1)
- Rpl22l1 (ribosomal protein L22 like 1)
- Rpl13 (ribosomal protein L13)
- Tcf25 (transcription factor 25 (basic helix-loop-helix))
- Elob (elongin B)
- Psmb4 (proteasome (prosome, macropain) subunit, beta type 4)
- Rpl34 (ribosomal protein L34)
- Psmd1 (proteasome (prosome, macropain) 26S subunit, non-ATPase, 1)
- Psma2 (proteasome subunit alpha 2)
- Rbx1 (ring-box 1)
- Rpl18 (ribosomal protein L18)
- Psma5 (proteasome subunit alpha 5)
- Rpl29 (ribosomal protein L29)
- Ubb (ubiquitin B)
- Psmb3 (proteasome (prosome, macropain) subunit, beta type 3)
- Rpl26 (ribosomal protein L26)
- Psmc4 (proteasome (prosome, macropain) 26S subunit, ATPase, 4)
- Rpl5 (ribosomal protein L5)
- Psmd2 (proteasome (prosome, macropain) 26S subunit, non-ATPase, 2)
- Klhdc10 (kelch domain containing 10)
- Psmb6 (proteasome (prosome, macropain) subunit, beta type 6)
- Psma7 (proteasome subunit alpha 7)
- Rpl12 (ribosomal protein L12)
- Rpl27 (ribosomal protein L27)
- Psmd7 (proteasome (prosome, macropain) 26S subunit, non-ATPase, 7)
- Uba52rt (ubiquitin A-52 residue ribosomal protein fusion product 1, retrotransposed)
- Rpl35a (ribosomal protein L35A)
- Psmd13 (proteasome (prosome, macropain) 26S subunit, non-ATPase, 13)
- Rpl15 (ribosomal protein L15)
- Rps27a (ribosomal protein S27A)
- Psmb2 (proteasome (prosome, macropain) subunit, beta type 2)
- Ube2d1 (ubiquitin-conjugating enzyme E2D 1)
- Rpl7 (ribosomal protein L7)
- Psmb7 (proteasome (prosome, macropain) subunit, beta type 7)
- Rpl9 (ribosomal protein L9)
- Psmc2 (proteasome (prosome, macropain) 26S subunit, ATPase 2)
- Psmd11 (proteasome (prosome, macropain) 26S subunit, non-ATPase, 11)
- Rpl39 (ribosomal protein L39)
- Psma3 (proteasome subunit alpha 3)
- Rpl10l (ribosomal protein L10-like)
- Rpl27a (ribosomal protein L27A)
- Psmd6 (proteasome (prosome, macropain) 26S subunit, non-ATPase, 6)
- Gm6133 (predicted gene 6133)
- Psmd12 (proteasome (prosome, macropain) 26S subunit, non-ATPase, 12)
- Rpl35 (ribosomal protein L35)
- Ltn1 (listerin E3 ubiquitin protein ligase 1)
- Rpl36a (ribosomal protein L36A)
- Rpl37 (ribosomal protein L37)

Set: REACTOME_RIBOSOME_QUALITY_CONTROL_RQC_COMPLEX_EXTRACTS_AND_DEGRADES_NASCENT_PEPTIDE
Ribosome Quality Control (RQC) complex extracts and degrades nascent peptide
Exact source: R-MMU-9954709
